Relations of Homo sapiens PTPRH in curated interaction databases, through Pathway Commons

PTPRH interacts with AMFR (BioGRID) [PMID 28675297]; ARL13B (IntAct/BioGRID) [PMID 27880917]; ATP2B1 (BioGRID) [PMID 28675297]; ATXN10 (BioGRID) [PMID 28675297]; BAG6 (BioGRID) [PMID 28675297]; BCAR1 (BioGRID/HPRD) [PMID 11278335]; C1orf226 (IntAct/BioGRID) [PMID 27880917]; C5orf15 (BioGRID) [PMID 28675297]; CALR (BioGRID) [PMID 28675297]; CAND1 (BioGRID) [PMID 28675297]; CAND2 (BioGRID) [PMID 28675297]; CANX (BioGRID) [PMID 28675297]; CKAP4 (BioGRID) [PMID 28675297]; CNKSR1 (BioGRID) [PMID 34187934]; CORO1C (IntAct/BioGRID) [PMID 28330616]; CPT1A (BioGRID) [PMID 28675297]; CRK (BioGRID) [PMID 12837766]; CSE1L (BioGRID) [PMID 28675297]; DDOST (BioGRID) [PMID 28675297]; DHPS (IntAct/BioGRID) [PMID 25416956]; DNAJB11 (BioGRID) [PMID 28675297]; DOK1 (HPRD) [PMID 11278335]; EGFR (IntAct/BioGRID) [PMID 28065597]; ERBB2 (BioGRID) [PMID 28065597]; ERBB3 (IntAct/BioGRID) [PMID 28065597].
PTPRH interacts with ERBB4 (IntAct/BioGRID) [PMID 28065597]; EXOC3 (IntAct/BioGRID) [PMID 27880917]; EXOC8 (BioGRID) [PMID 28675297]; FAF2 (BioGRID) [PMID 28675297]; FANCI (BioGRID) [PMID 28675297]; FAR1 (BioGRID) [PMID 28675297]; GANAB (BioGRID) [PMID 28675297]; GCN1 (BioGRID) [PMID 28675297]; GET4 (BioGRID) [PMID 28675297]; GHR (IntAct/BioGRID) [PMID 12907755]; GLUD1 (BioGRID) [PMID 28675297]; GPX8 (BioGRID) [PMID 28675297]; ILKAP (IntAct/BioGRID) [PMID 28330616]; IPO5 (BioGRID) [PMID 28675297]; IPO7 (BioGRID) [PMID 28675297]; KRTAP10-3 (BioGRID) [PMID 25416956]; KRTAP10-8 (IntAct/BioGRID) [PMID 25416956]; LANCL1 (IntAct/BioGRID) [PMID 28330616]; LCK (BioGRID/HPRD) [PMID 12837766]; LEMD3 (BioGRID) [PMID 28675297]; LGALS3 (BioGRID) [PMID 28675297]; LIG3 (IntAct/BioGRID) [PMID 28330616]; LMAN1 (BioGRID) [PMID 28675297]; LRP6 (IntAct/BioGRID) [PMID 27880917]; MAPK1 (HPRD) [PMID 11278335].
PTPRH interacts with MCRIP1 (IntAct/BioGRID) [PMID 28330616]; MLH1 (IntAct/BioGRID) [PMID 20706999]; MMP14 (BioGRID) [PMID 28675297]; MON2 (BioGRID) [PMID 28675297]; MTM1 (BioGRID) [PMID 28675297]; NBEA (IntAct/BioGRID) [PMID 27880917]; NGLY1 (BioGRID) [PMID 28675297]; NOS1AP (IntAct/BioGRID) [PMID 27880917]; NPLOC4 (BioGRID) [PMID 28675297]; P4HB (BioGRID) [PMID 28675297]; PDIA3 (BioGRID) [PMID 28675297]; PTK2 (HPRD) [PMID 11278335]; PTPRO (BioGRID) [PMID 28675297]; PXN (BioGRID/HPRD) [PMID 11278335]; RAB11FIP1 (IntAct/BioGRID) [PMID 27880917]; RAB11FIP5 (IntAct/BioGRID) [PMID 27880917]; RALGAPA1 (IntAct/BioGRID) [PMID 27880917]; RALGAPB (IntAct/BioGRID) [PMID 27880917]; RICTOR (IntAct/BioGRID) [PMID 27880917]; SLC3A2 (BioGRID) [PMID 28675297]; TAB1 (BioGRID) [PMID 28675297]; TELO2 (BioGRID) [PMID 28675297]; TFRC (BioGRID) [PMID 28675297]; TMEM165 (BioGRID) [PMID 28675297]; TMEM192 (BioGRID) [PMID 28675297].
PTPRH interacts with TNPO1 (BioGRID) [PMID 28675297]; UBAC2 (BioGRID) [PMID 28675297]; UBE3C (BioGRID) [PMID 28675297]; UGGT1 (BioGRID) [PMID 28675297]; VCP (BioGRID) [PMID 28675297]; XPO1 (BioGRID) [PMID 28675297]; XPO5 (BioGRID) [PMID 28675297]; XPOT (BioGRID) [PMID 28675297].